Organism: Homo sapiens
Source: CellMarker 2.0
Tissue: Breast
Condition: Breast Cancer

Marker genes (1):
- C5AR1 (complement C5a receptor 1): experiment (PMID 34312368)

Cell type: Neutrophil, Breast, Breast Cancer
Cell Ontology: CL:0000775
Papers: C5aR1-positive neutrophils promote breast cancer glycolysis through WTAP-dependent m6A methylation of ENO1. Cell death & disease 2021 (PMID 34312368)
